spikelet, flower
Oryza sativa, Plant Cell Marker DataBase

Plant Ontology: PO:0009051
Tissue: flower

Markers, experimental evidence (18):
- LOC4344233 (ethylene-responsive transcription factor FZP-like): PMID 26744119, 27898816, 29085070, 32152046, 33450933
- Os08g0155800: PMID 31092192
- LOC4340427 (LRR receptor-like serine/threonine-protein kinase ER1): PMID 32616661
- LOC4336857 (probable transcription factor FL): PMID 30302902
- LOC4336691 (putative Myb family transcription factor At1g14600): PMID 32680975, 32723808
- LOC107276238 (protein G1-like): PMID 33308141
- LOC4333973 (homeobox protein knotted-1-like 6): PMID 33450933
- LOC4347516 (squamosa promoter-binding-like protein 18): PMID 30737149
- LOC107277138 (protein ABERRANT PANICLE ORGANIZATION 1): PMID 33450933
- LOC4327431 (transcription factor LAX PANICLE 1-like): PMID 33450933
- LOC4341780 (protein RGF1 INDUCIBLE TRANSCRIPTION FACTOR 1): PMID 31207036
- LOC_Os02g56610: PMID 22203474
- LOC_Os01g54810: PMID 24085578
- LOC9268617 (uncharacterized LOC9268617): PMID 31806675
- LOC4346187 (calcium-dependent protein kinase 21-like): PMID 31220626
- LOC4345998 (squamosa promoter-binding-like protein 14): PMID 33450933
- LOC_Os04g45330: PMID 22286138
- LOC4334219 (dof zinc finger protein 4-like): PMID 30302902
